Antigen-presenting cell, Retina
Mus musculus, CellMarker 2.0

Cell Ontology: CL:0000145
Papers: Neuroinflammation, Microglia and Implications for Retinal Ganglion Cell Survival and Axon Regeneration in Traumatic Optic Neuropathy. Frontiers in immunology 2022 (PMID 35309305)
Tissue: Retina
Condition: normal

Marker genes (1):
- H2 (histocompatibility-2, MHC): experiment (PMID 35309305)
